# CAGUGGG

Organism: Rattus norvegicus
Source: miEAA, miRBase Seed family mature

microRNAs (1):
- rno-miR-194-3p
